negative regulation of chloride transport
Homo sapiens, Gene Ontology annotations

Any process that stops, prevents or reduces the frequency, rate or extent of chloride transport.

Identifier: GO:2001226
Parent terms: is a negative regulation of monoatomic anion transport; is a regulation of chloride transport
Regulates: negatively regulates chloride transport
Aspect: biological process
Evidence codes: IDA direct assay

Genes annotated directly (1):
- GABRE (gamma-aminobutyric acid type A receptor subunit epsilon): involved in, IDA PMID:9039914
